GO term: nuclear exosome focus
Species: Candida dubliniensis CD36
Database: Gene Ontology annotations
Description: An nuclear body involved in nuclear mRNA surveilllance. Contains at least Mmi1, or an ortholog of it, and the nuclear exosome.
Identifier: GO:1990251
Synonyms: Mmi1 nuclear focus
Parent terms: is a nuclear body
Aspect: cellular component
Evidence codes: IEA electronic annotation

Genes annotated directly: located in, IEA (4):
- CD36_11570 (exosome catalytic subunit)
- CD36_70460 (uncharacterized protein)
- PAPalpha
- RRP6 (exosome component 3'-5' exonuclease)
